microRNA set: MLLT1
Species: Homo sapiens
Database: miEAA, NPInter mature

microRNAs (2):
- hsa-miR-122-3p
- hsa-miR-93-3p
